Drugs and their targets in the Therapeutic Target Database (DSigDB)
Organism: Homo sapiens
Each line gives the genes, then the name.

inhibitor of PARP1 -> 7,8-Dihydro-2-methyl-1H-thiopyrano[4,3-d]pyrimidin-4(5H)-one
inhibitor of PARP1 -> CHEMBL84044
inhibitor of PARP1 -> quinoxaline analogue, 3c
inhibitor of PARP1 -> SureCN4662780
drug s of PARP1 -> UNII-M8926C7ILX
inhibitor of PARP1 -> PJ34
inhibitor of PARP1 -> AGN-PC-0MWFSS
inhibitor of PARP1, MME -> [2(R,S)-2-SULFANYLHEPTANOYL]-PHE-ALA
inhibitor of PCSK1, PCSK2 -> CHEMBL566340
inhibitor of PDE1A, PDE1B, PDE1C -> Bufrolin
inhibitor of PDE1A, PDE1B, PDE1C; drug s of PDE1A, PDE1B, PDE1C -> vinpocetine
inhibitor of PDE2A -> CHEMBL50378
inhibitor of PDE2A -> OSI 461
inhibitor of PDE2A -> BAY 60-7550
inhibitor of PDE2A, PDE4B, PDE4A -> CHEMBL119841
inhibitor of PDE2A, PDE4B, PDE4A -> CHEMBL118462
inhibitor of PDE2A, PDE5A, PDE3A -> IMAZODAN
inhibitor of PDE2A, PRKAR1A -> cyclic gmp
inhibitor of PDE3A -> AGN-PC-045NIV
inhibitor of PDE3A -> AGN-PC-074R6B
inhibitor of PDE3A -> CHEMBL98851
inhibitor of PDE3A -> CHEMBL98943
inhibitor of PDE3A; drug s of PDE3A -> Aminophylline hydrate
inhibitor of PDE3A -> CHEMBL316599
inhibitor of PDE3A -> Benzoyleneurea
inhibitor of PDE3A -> CHEMBL17516
inhibitor of PDE3A -> CHEMBL319551
inhibitor of PDE3A -> CHEMBL323071
inhibitor of PDE3A -> CHEMBL66978
inhibitor of PDE3A -> TETRAHYDROBENXIMIDAZOLE
inhibitor of PDE3A -> AGN-PC-045NH8
inhibitor of PDE3A -> CHEMBL97922
inhibitor of PDE3A -> CHEMBL65700
inhibitor of PDE3A -> CHEMBL98604
inhibitor of PDE3A -> Bmy 20844
inhibitor of PDE3A; drug s of PDE3A -> milrinone
inhibitor of PDE3A -> CHEMBL347379
inhibitor of PDE3A -> ENOXIMONE
inhibitor of PDE3A -> CHEMBL98812
inhibitor of PDE3A -> CHEMBL98738
